decreased CD11b-high dendritic cell number
Mus musculus, Mouse Genome Informatics, Mammalian Phenotype annotations of single-gene genotypes

reduction in the number of dendritic cells expressing high levels of CD11b which usually depend on Irf4 for their development

Identifier: MP:0013649
Parent terms: is a decreased dendritic cell number; is a abnormal CD11b-high dendritic cell number

Genes whose perturbation gives this phenotype (9):
- Bach2 (BTB and CNC homology, basic leucine zipper transcription factor 2): Bach2<tm1a(EUCOMM)Wtsi>/Bach2<tm1a(EUCOMM)Wtsi>; Bach2<tm1b(EUCOMM)Wtsi>/Bach2<tm1b(EUCOMM)Wtsi>
- Ccr2 (C-C motif chemokine receptor 2): Ccr2<tm1.1Dnc>/Ccr2<tm1.1Dnc> PMID:23168837
- Ccr7 (C-C motif chemokine receptor 7): Ccr7<tm1Rfor>/Ccr7<tm1Rfor> PMID:23168837
- Duoxa2 (dual oxidase maturation factor 2): Duoxa2<tm1b(KOMP)Wtsi>/Duoxa2<tm1b(KOMP)Wtsi>
- Flt3l (FMS-like tyrosine kinase 3 ligand): Flt3l<tm1Imx>/Flt3l<tm1Imx> PMID:23168837
- Itgam (integrin alpha M): Itgam<m2Btlr>/Itgam<m2Btlr>; Itgam<m3Btlr>/Itgam<m3Btlr>
- Nub1 (negative regulator of ubiquitin-like proteins 1): Nub1<tm1b(EUCOMM)Hmgu>/Nub1<tm1b(EUCOMM)Hmgu>
- Pclaf (PCNA clamp associated factor): Pclaf<tm1a(EUCOMM)Wtsi>/Pclaf<tm1a(EUCOMM)Wtsi>
- Stk4 (serine/threonine kinase 4): Stk4<m4Btlr>/Stk4<m4Btlr>
